RP11-149I2.5
Homo sapiens, miEAA, NPInter precursor

microRNAs (2):
- hsa-mir-99a
- hsa-mir-99b
